Drug targets in DrugBank (Homo sapiens), drug, status and target genes

Donepezil (approved): GRIN1, NFKB2, HTR2A, TNFAIP6, ACHE, IL1B, BCHE, NOS1
Eliprodil (status not stated): GRIN1, GRIN2B
Enflurane (approved): GRIN1, CACNG1, ATP2C1, GLRA1, ATP2A1, GABRA1
Esketamine (approved): GRIN1, GRIN2B, BDNF, NTRK2, EEF2
FG-9041 (experimental): GRIN1, GRIN2B, GRIA1, GRIA2, GRIK1, GRIN2A
Fluciclovine (18F) (approved): GRIN1, GRIA1, GRIA2, SLC7A7, SLC1A5, GRIA3, SLC7A3, GRIA4
Guaifenesin (approved): GRIN1
Kynurenic Acid (status not stated): GRIN1, GRIN2B, AHR, GRIN2A, GPR35
Magnesium acetate tetrahydrate (approved): GRIN1
Magnesium carbonate (approved): GRIN1
Phencyclidine (illicit): GRIN1, GRIN2B, SIGMAR1, GRIN2A, GRIN3A
Phenobarbital (approved): GRIN1, CHRNA7, NR1I2, GRIK2, GRIA2, GABRA1, CHRNA4
Prasterone (approved, nutraceutical): GRIN1, NR1I2, NR1I3, PPARA, SIGMAR1, GABRA1, ESR1, AR, G6PD, ESR2
CERC-301 (status not stated): GRIN2B
EVT-101 (status not stated): GRIN2B, RXRA
Felbamate (approved): GRIN2B, GRIN2A
Radiprodil (status not stated): GRIN2B
Tenocyclidine (experimental, illicit): GRIN2B, CHRNA7, GRIN2A, GRIN3B, GRIN3A, GRIN2C, GRIN2D
Traxoprodil (status not stated): GRIN2B
Neramexane (status not stated): GRIN3A
AZD8529 (status not stated): GRM1
JNJ-40411813 (status not stated): GRM2
(S)-alpha-methyl-4-carboxyphenylglycine (experimental): GRM3, GRM2, GRM1, GRM5
Decoglurant (status not stated): GRM3, GRM2
LY2140023 (status not stated): GRM3, GRM2
Oleoyl-estrone (status not stated): GRM3, GRM2
ADX10059 (status not stated): GRM5
AZD-2066 (status not stated): GRM5
Basimglurant (status not stated): GRM5
Dipraglurant (status not stated): GRM5
Fenobam (status not stated): GRM5
Mavoglurant (status not stated): GRM5
STX-107 (status not stated): GRM5
Lithium chloride (experimental): GSK3A
(7S)-2-(2-aminopyrimidin-4-yl)-7-(2-fluoroethyl)-1,5,6,7-tetrahydro-4H-pyrrolo[3,2-c]pyridin-4-one (experimental): GSK3B, CDK1, CDK9, CDC7, CDK2
2-(1,3-benzodioxol-5-yl)-5-[(3-fluoro-4-methoxybenzyl)sulfanyl]-1,3,4-oxadiazole (experimental): GSK3B
3-[3-(2,3-Dihydroxy-Propylamino)-Phenyl]-4-(5-Fluoro-1-Methyl-1h-Indol-3-Yl)-Pyrrole-2,5-Dione (experimental): GSK3B
4-(4-CHLOROPHENYL)-4-[4-(1H-PYRAZOL-4-YL)PHENYL]PIPERIDINE (experimental): GSK3B, PKIA, PRKACA, AKT2
5-[1-(4-methoxyphenyl)-1H-benzimidazol-6-yl]-1,3,4-oxadiazole-2(3H)-thione (experimental): GSK3B
6-bromoindirubin-3'-oxime (experimental): GSK3B
